Organism: Mus musculus (genes given as human orthologs)
Source: Harmonizome dataset MPO Gene-Phenotype Associations
Set type: phenotype
Association: gene-phenotype associations from phenotyping studies of knockout mice
Measurement: association by various assays depending on phenotype

Genes (3):
- RET (ret proto-oncogene)
- SOX10 (SRY-box transcription factor 10)
- PHOX2B (paired like homeobox 2B)

Gene list: abnormal enteric neural crest cell migration
any anomaly in the migratory path or behavior of the neural crest cells (NCCs) that arise predominantly from the vagal (neck) region of the neural tube (vagal neural crest), adjacent to somites 1-7, and migrate rostro-caudally along the gastrointestinal tract to form two ganglionated plexuses of neurons and glial cells that comprise the enteric nervous system (ENS); a smaller proportion of ENCCs come from the sacral neural crest, caudal to somite 28, and migrate caudo-rostrally to colonize the distal gut; NCCs are termed enteric neural crest-derived cells upon entering the foregut at E9-9.5 in mice (after 4 weeks gestation in humans) and the colonization process is complete by E15.5 (after 7 weeks gestation in humans) (Mammalian Phenotype Ontology, MP_0013006)
Link: http://www.informatics.jax.org/searches/Phat.cgi?id=MP:0013006
